# Sumoylation by RanBP2 regulates transcriptional repression

Organism: Rattus norvegicus
Source: NCI-Nature Pathway Interaction Database, Enrichment Map gene sets
Note: members projected from human orthologs

Genes (9):
Hdac1, Hdac4, Mdm2, Pias1, Pias2, Ran, Ranbp2, Ube2i, Xpo1
